# prosaposin receptor activity

Organism: Mus musculus
Source: Gene Ontology annotations
Aspect: molecular function
Evidence codes: IBA biological aspect of ancestor; IEA electronic annotation; ISO sequence orthology; ISS sequence or structural similarity

Combining with prosaposin to initiate a change in cell activity. Prosaposin is the glycoprotein precursor of four cleavage products (saposins A, B, C and D).

Genes annotated directly (2):
- Gpr37 (G protein-coupled receptor 37): enables, IBA; IEA; ISO
- Gpr37l1 (G protein-coupled receptor 37-like 1): enables, ISO

Shown not to apply (1):
- Gpr37l1 : enables, ISS

Identifier: GO:0036505
Synonyms: prosaposin-activated receptor activity
Parent terms: is a G protein-coupled receptor activity
